Organism: Rattus norvegicus
Source: Gene Ontology annotations
Aspect: molecular function
Evidence codes: EXP inferred from experiment; IEA electronic annotation; ISO sequence orthology; ISS sequence or structural similarity

Genes annotated directly (5):
- Slc38a1 (solute carrier family 38, member 1): enables, EXP PMID:11692272; EXP PMID:11756489; EXP PMID:12684517
- Slc38a2 (solute carrier family 38, member 2): enables, EXP PMID:10747860; EXP PMID:10859363
- Slc38a4 (solute carrier family 38, member 4): enables, EXP PMID:11118514; ISO
- Slc38a7 (solute carrier family 38, member 7): enables, ISS; IEA; ISO
- Slc6a15 (solute carrier family 6 member 15): enables, ISS; ISO

GO term: L-asparagine:sodium symporter activity
Enables the transfer of a solute or solutes from one side of a membrane to the other according to the reaction: L-asparagine(out) + Na+(out) = L-asparagine(in) + Na+(in).
Identifier: GO:0140901
Synonyms: asparagine:sodium symporter activity; sodium:asparagine symporter activity; sodium:L-asparagine symporter activity
Parent terms: is a neutral L-amino acid:sodium symporter activity; is a L-asparagine transmembrane transporter activity; is a alanine:sodium symporter activity
